Organism: Homo sapiens
Source: Enrichr library Rummagene transcription factors
Set type: gene sets mined from supplementary tables of open-access papers
Resource: https://rummagene.com/

Genes (152):
ZNF484, H4C16, DHRS2, GPR87, CMTM6, JDP2, BFSP1, LMNB1, ACTR3B, SLC22A15, PABPC3, CLIP4, CCDC18, PPEF1, THBS1, MMRN2, CYP1B1, SLC12A4, CES3, FUT1, CDKN2D, ING3, AMN1, H4C6, TMEM8B,
MBNL1, PARD6A, SLC12A8, UNC5B, RMI2, TMEM80, ZDBF2, TMEM156, NUPR1, DLGAP4, BLTP3A, EVI5, FAM167B, ANXA1, KLF6, C1QTNF1, ADGRG1, H4C5, GPC2, IDS, E2F7, H4C2, MYO9A, SLC7A11, RGS14,
CYB5R5, PXYLP1, VTN, SESN2, H4C15, CPT1C, MB, COXFA4L2, FGF21, TMED8, RAVER1, PLAU, TLR4, ASXL2, BBX, MPZL3, NFIB, H4C9, PLSCR4, HMG20A, EDIL3, ADM2, HHIPL2, ARHGAP18, HOGA1,
AOX1, H4C12, BICD1, C1R, TINAGL1, FGFBP1, SLC16A1, THSD4, ATP6V0A4, HABP4, ST3GAL5, GPR176, UGT8, CENPQ, H4C3, H4C11, PLAT, QKI, PDK4, DOCK10, MPV17L, ST6GAL1, OTUD6B, LAMC1, KRT81,
PCNX2, SCARA5, H4C4, TP53INP1, SLFN5, C1S, NIBAN1, CHAC1, CFAP44, FUCA1, ADAMTS4, ECM2, PRKAR2A, ANGPT1, SPINK4, GLP2R, EFR3B, DDAH1, RPS6KA5, PCSK1, H4C14, H4C1, TPPP, IFI27L2, CYP1A1,
IFI27L1, KRT80, IFI27, TTPAL, CDK2, DDIT4, ZNF551, STC2, HSPA2, GEMIN5, PLEKHA6, REL, BMP4, KRT86, CLDN12, ZBED6, PABPC1, IRF2, ZNF268, GDF15, ATP8B4, HERPUD1, H4C8, CDK6, IL7R,
H4C13, MAP3K3

Set: PMC9884267-41467 2023 36114 MOESM4 ESM.xlsx-dereg Genes Upon HMG20A siRNA p-Unnamed 0 HMG20A
Study: PMC9884267
